Organism: Homo sapiens
Source: Enrichr library DepMap WG CRISPR Screens Broad CellLines 2019
Set type: genes whose CRISPR knockout reduces the fitness of a cancer cell line
Resource: https://depmap.org/

Genes (394):
DNAJB6, RHPN1, PDGFRA, MAT1A, ATP6V0A2, TAF12, RAB10, RREB1, VPS72, PRAMEF5, H2AC14, TULP1, SLC12A8, BPTF, S100A11, GOLGA6L10, PRR22, PDE1C, MTMR4, LRRC2, MRPL37, STX4, SYNCRIP, USH1G, KIT,
SAMD4B, ATN1, MACROH2A2, E2F8, LYL1, TTC5, INS, KRT18, C10orf105, FBXW11, TWF1, AP1S1, HIF1AN, RTKN, RASL11B, ANKRD22, ZFAND2B, LENG1, PFAS, IFT70A, COX19, SAP130, CHLSN, WASHC3, EIF4A2,
SOS1, POLQ, ARHGAP11B, GFPT1, COX10, SLC34A3, CTDSP1, PRKAR2A, HYKK, CCS, LHX5, KIF2C, LGALS3BP, P2RX7, TEPSIN, WBP1L, RBSN, MBNL1, PAGR1, TRIM9, ATP23, H2BC18, RILPL2, UBE2R2, SYT12,
DDX19B, PAICS, MAP3K20, FAM78A, LIN54, ACLY, BCDIN3D, LSM10, C8orf76, TNS2, TP53, SLC22A17, SFR1, PFKL, IFNA14, LRRC66, SIRT7, RITA1, UMPS, ANKRD40, MAST1, CLPX, LMO2, CSH2, REXO2,
CHST4, ATP6V0D1, UBE2J2, ZEB2, OGDH, TMT1A, IQCC, TADA2B, GOLGA6L6, SLC35A1, UBE2G2, KDR, FOXRED1, CBFB, RAB11A, MYG1, TMEM230, STK11, TRIM4, OR2A1, RNF152, FGD5, TSC2, SP2, ABCG1,
UNC5B, NDUFS8, SP1, SRD5A3, KMT2D, NISCH, ZNF578, SETD5, CS, DYRK1A, H2AC18, TRMT10C, DAZAP2, RABGEF1, CHIC2, PSME2, ADAR, COA5, OST4, CHRAC1, ADSS2, EMC2, SLC4A7, IGF2, IFT172,
ZFTRAF1, AAAS, LPCAT3, NAIF1, NCOR2, OSBPL7, UGT1A3, ZNF85, CMTM8, PALM, SPG21, OGFOD1, PDE12, SLC38A2, FAM53A, OR10H1, CDC25B, LIPT1, DLG5, FAHD2B, SREBF1, VAMP8, USP17L5, RRAGA, KRTAP10-3,
TESK1, MEF2C, SLC20A1, ZFP57, SOX15, CTDNEP1, GFI1, COL17A1, SCFD2, ROCK1, STEAP3, STN1, LIAS, H2BC21, UBE4B, MC5R, LIMS1, ZDHHC16, CLPS, UCN, BICD2, DNAJC19, ZC3H3, CENPP, RUNX1T1,
GOLGA8N, GRINA, OBP2A, SPI1, PMM2, NFE2L3, CPAMD8, STXBP3, AQP6, MTMR3, NDUFS1, VPS54, NCLN, KRTAP10-9, MTR, CA6, HHEX, LDB3, STRA13, SMG8, UGCG, ARF1, RMND5A, FGFR1OP2, AGO2,
ARID1A, YME1L1, PCM1, NDUFAF1, ROR2, RFX2, AP3B1, DTX2, UBR2, ST6GALNAC4, ZNF24, C17orf58, RPL22L1, SLC16A5, ZNF133, NUP37, ESPN, H2BC15, AMY2A, AIF1L, SLMAP, STMN1, ST13, PEF1, LNX1,
FECH, NEK4, ATIC, MPP3, DLST, SGCB, MRPS15, COQ5, TLE3, MTERF4, EPC1, KLHDC8A, CDC50A, GTF2H2, SPTSSA, COXFA4, EAPP, MRM2, OCIAD1, CACNB1, TREML2, PSG8, OGFR, VTI1B, RBM27,
OR8A1, ANKRD11, SLC1A2, MARCHF6, UBE2C, PTP4A2, MRGPRE, RCSD1, ADAT3, SRGN, PGCKA1, SMARCA4, CYFIP1, USP19, CAND1, MYB, TFPT, PTAR1, CEP78, LCMT1, GTF2I, KRTAP10-11, RIPK3, USP46, TRIP12,
LRRC57, PIK3CD, KCTD2, LLPH, ASPM, EMC6, MAP1LC3B, LINC02875, SUOX, CDK4, CHD1, IPPK, EPHB3, COX6A1, VPS4B, TRAF2, SNAP29, H2BC10, TCTN1, CLUH, CDK5RAP2, TRIM37, CLK2, KCTD10, MINDY2,
CIT, HDAC7, RAPGEF1, POLR1G, TMEM240, DCAF15, GSX2, IDH3A, ACOT4, NKX2-5, H3-3B, WASHC2C, UNK, AHCYL1, HCRTR1, ZBTB1, WDR53, PTPRU, TRIP6, MED24, H3-5, MOK, NAMPT, API5, MS4A6A,
SH3GL3, PRAC1, DDN, GNAQ, KLF7, COG7, PIK3R1, EP300, ATP5PO, MARCHF5, GON4L, GLIPR2, KPNA6, WWTR1, NDUFA10, WDTC1, IRF2BP2, SPDYE1, EPC2, MRPL23, LCN8, APC, MEMO1, NDUFB9, HMCES,
MRPL51, NDUFB3, MRPL22, PDZK1IP1, HOXC6, ACD, LCN10, CBLN1, SPAG5, NSRP1, SGPP1, SMUG1, ABHD17A, NAT8, CEBPE, LDB1, TBL1XR1, PRR30, CDK13

Gene list: Kasumi-1
